mammary gland epithelium development
Rattus norvegicus, Gene Ontology annotations

The process whose specific outcome is the progression of the mammary gland epithelium over time, from its formation to the mature structure. The mammary gland is a large compound sebaceous gland that in female mammals is modified to secrete milk.

Identifier: GO:0061180
Synonyms: breast epithelium development
Parent terms: is a epithelium development; part of mammary gland development
Child terms with annotated genes: mammary gland epithelial cell proliferation (14); mammary gland duct morphogenesis (41); mammary gland epithelial cell differentiation (18)
Aspect: biological process
Evidence codes: IEA electronic annotation; ISO sequence orthology

Genes annotated directly (2):
- Msx1 (msh homeobox 1): acts upstream of or within, ISO | involved in, IEA
- Wnt7b (Wnt family member 7B): involved in, IEA; ISO

Genes annotated directly: acts upstream of or within, ISO (6):
- Atp2c2 (ATPase secretory pathway Ca2+ transporting 2)
- Jak2 (Janus kinase 2)
- Msx2 (msh homeobox 2)
- Orai1 (ORAI calcium release-activated calcium modulator 1)
- Prlr (prolactin receptor)
- Stat5a (signal transducer and activator of transcription 5A)

Genes annotated directly: involved in, ISO (4):
Asz1, Wnt2, Wnt3, Wnt4

Further genes annotated to more specific terms (60):
Irf6 Btrc Mapk1 Etv4 Pml Zfas1 Elf5 Slc12a2 Foxf1 Wnt5a Kdm5b Mgmt Perp Stat6 Hoxa5 Ncoa3 Gli2 Pthlh Src Vdr Ar Zfp703 Epha2 Ptch1 Phb2
Robo1 Chuk Sostdc1 Tgfb1 Med1 Foxb1 Slit2 Csf1 Tnfsf11 Areg Fgfr2 Scrib Lrp6 Ahr Cebpb Lbh Smo Ccl11 Mst1 Id2 Fgf2 Lrp5 Ddr1 Hif1a Tfap2c
Fgf10 Lats1 Csmd1 Ccnd1 Esr1 Ntn1 Tbx3 Pgr Nr3c1 Erbb4
